WDR37
Homo sapiens, Harmonizome dataset Pathway Commons Protein-Protein Interactions

WD repeat domain 37. This gene encodes a member of the WD repeat protein family. WD repeats are minimally conserved regions of approximately 40 amino acids typically bracketed by gly-his and trp-asp (GH-WD), which may facilitate formation of heterotrimeric or multiprotein complexes. Members of this family are involved in a variety of cellular processes, including cell cycle progression, signal transduction, apoptosis, and gene regulation. [provided by RefSeq, Jul 2008] (NCBI Entrez Gene Database, 22884)

Link: http://www.ncbi.nlm.nih.gov/gene/22884
Set type: interacting protein
Association: protein-protein associations from low-throughput or high-throughput protein-protein interaction data
Measurement: association by data aggregation

Genes (6):
TAF1, SFN, E2F1, REL, EWSR1, UBC
